Naive T(Th0) cell, Peripheral blood
Homo sapiens, CellMarker 2.0

Cell Ontology: CL:0000898
Papers: Flow Cytometric-Based Analysis of Defects in Lymphocyte Differentiation and Function Due to Inborn Errors of Immunity. Frontiers in immunology 2019 (PMID 31552044) | Sexual-dimorphism in human immune system aging. Nature communications 2020 (PMID 32029736) | Mapping systemic lupus erythematosus heterogeneity at the single-cell level. Nature immunology 2020 (PMID 32747814) | Single-cell landscape of immunological responses in patients with COVID-19. Nature immunology 2020 (PMID 32788748) | Single Cell Analysis of Blood Mononuclear Cells Stimulated Through Either LPS or Anti-CD3 and Anti-CD28. Frontiers in immunology 2021 (PMID 33815388) | Mapping T Cell Responses to Native and Neo-Islet Antigen Epitopes in at Risk and Type 1 Diabetes Subjects. Frontiers in immunology 2021 (PMID 34262563) | Follicular Helper–like T Cells in the Lung Highlight a Novel Role of B Cells in Sarcoidosis. American journal of respiratory and critical care medicine 2021 (PMID 34534436) | Single-Cell Transcriptomics Reveals Peripheral Immune Responses in Anti-Synthetase Syndrome-Associated Interstitial Lung Disease. Frontiers in immunology 2022 (PMID 35250976)
Tissue: Peripheral blood
Condition: normal

Marker genes (16):
- CD45RA: experiment (PMID 31552044, 33815388, 34534436)
- NPM1 (nucleophosmin 1): experiment (PMID 34262563)
- HSP90AB1 (heat shock protein 90 alpha family class B member 1): experiment (PMID 34262563)
- LEF1 (lymphoid enhancer binding factor 1): experiment (PMID 32029736)
- CD45RO: experiment (PMID 33815388)
- CD4 (CD4 molecule): experiment (PMID 31552044, 34534436)
- CD3D (CD3 delta subunit of T-cell receptor complex): experiment (PMID 35250976)
- NUCLEOLIN (nucleolin multifunctional protein): experiment (PMID 34262563)
- CD3: experiment (PMID 31552044, 32788748)
- CCR7 (C-C motif chemokine receptor 7): experiment (PMID 31552044, 32029736, 32747814, 32788748, 35250976)
- CD27 (CD27 molecule): experiment (PMID 32029736)
- SELL (selectin L): experiment (PMID 32747814, 34262563)
- HSPD1 (heat shock protein family D (Hsp60) member 1): experiment (PMID 34262563)
- FABP5 (fatty acid binding protein 5): experiment (PMID 34262563)
- HMGA1 (high mobility group AT-hook 1): experiment (PMID 34262563)
- PTMA (prothymosin alpha): experiment (PMID 34262563)
